LDB1 (LIM domain binding 1) (part 2 of 2)
Homo sapiens, TFLink, small- and large-scale evidence

Targets, continued:
ZCCHC17 CSNK2B ZBTB17 MAGOH KHDRBS1 SERTAD3 LIPT1 TMCO6 GOLPH3L CD226 POMT2 RBM25 PRKCI ASXL2 FBXO15 MYBL1 SEPTIN11 DYNLL1 EHD4 VOPP1 SLC35A5 TMEM151B TP53BP1 BAK1 TSSC4
ZDHHC14 ING4 ZNF773 CAMLG SLC25A3 R3HDM1 GAB3 RNASE7 UBE2H TATDN3 LSG1 MGMT GYPE CD320 SFT2D1 FOXN2 CHD9 HSDL1 M1AP RFXANK NOP10 SHQ1 AGO1 POC1B-GALNT4 UPF2
FRAT1 MTFR2 MNS1 AEN TRAPPC5 PPARG SLC33A1 ASL SUN2 NOL11 BCKDK FKBP8 RANGAP1 SENP3-EIF4A1 NIPAL2 FAM53C NME1 DPP8 TOR3A KHDRBS2 TAF5 SESN1 KLF7 THAP8 CRTC2
SNX5 HMG20A LRIF1 MT1HL1 DHTKD1 ELMOD2 ADAMDEC1 TRAJ49 FOXO3 ENO1 TMEM67 SAMHD1 PIK3IP1 MYO5A RWDD3 PPP1R3B ALAS1 HJURP SETBP1 GPD1 RHOG PPIL4 KANSL3 TMED3 PNISR
ZNF695 LRRC45 BEST1 CHTOP SLC39A6 HINT3 CC2D1A AUP1 PCK1 HELLS RAB30 CEACAM21 HSP90B1 CYP4F12 DHX34 VILL NUP210L LCP1 FAM124B RPL24 NUS1 COPZ1 PSMC5 IL7R PPP2R5D
MICAL1 TTLL12 MNMIP1 LSM5 SPNS1 NBEAL1 MGME1 CGAS ASTL JOSD2 UCN2 NUDCD1 ULK3 AAGAB ACIN1 SORT1 MICOS10 CATIP RWDD1 CRELD2 PPAN DBF4 CFAP298-TCP10L IL4 FAM43A
LMBRD1 MBD4 NME2 RND1 PCDHGA4 MRPS10 TESMIN PIGG ATXN7L3B DDX25 ATP6V0E1 FNBP1L FSCN3 DNAJC17 C9orf72 WDR45B SEC14L5 HSPA8 EFTUD2 GNS OS9 TGOLN2 POLD3 NME7 POLR1C
RPS27 MAP3K13 LYPLA2 EDN1 PPM1K MARVELD3 TSFM PRKRIP1 ALDOA TSPYL1 ZNF148 SDHD ALKBH7 CCL3 IGLV1-47 CREB3L2 SLC60A1 ACLY XRRA1 ZNF556 ARF3 CNTRL ARFIP1 EXOSC5 HASPIN
TIMM17B CCNA1 GALNT2 EIF3A LRRC28 SLC25A28 STEAP3 USP4 NEK3 GFOD2 GATAD2B KDM4B RNF130 CHMP2B DEPTOR GPAA1 JAZF1 IFFO1 ZSWIM3 RCC2 LRTM2 ARFIP2 PEAK1 NOLC1 ISCU
EFHC1 UBQLN1 PNPLA8 TUBD1 IPO11 SEC14L4 CYP4F3 TMT1A DLST PIGC ZNF672 UBTD2 LLPH FCGR2A ZNF511 CCNT2 MAD2L1BP AKAP8L BTBD19 GPI PRADC1 TNNI3K ZNF430 CNTLN REV1
ERCC6 STX12 SNAI3 PNN ZNF345 TMEM231 ANKZF1 WARS1 PLSCR2 ZFYVE19 CKS1B RAD21 PMM1 SPDL1 TRGJP SESN2 TCOF1 YIPF1 E4F1 LRRC37B TERF1 TMEM63A TRIM58 ADD1 HS3ST3B1
ITPKC VPS26A EFCAB11 SLC25A24 ZFP36L1 TRAJ53 TBC1D15 C1orf74 BANP SIPA1 TSHZ1 UBL5 YTHDF2 LCA5 GNPTG NUP205 THAP5 HDAC11 ZNF521 RUFY4 NMD3 NFX1 MAEA PUS3 MORC2
DGKA MYL4 PPIP5K2 LRTOMT CALM1 POLQ CCDC141 KIF22 SLF1 DCTN2 SP4 GPR146 TMEM68 STYX RBM17 SUFU NCAPD3 RUNX3 ACBD4 POLG XRCC4 CYB5R5 TIMM29 ZCCHC9 MED16
IZUMO4 TWF2 WDPCP THOC5 NREP SENP6 ARHGDIB DICER1 HSD11B1L LTO1 DTWD2 PLEK TRIM41 EIF4ENIF1 CPD VRK2 FNBP4 UBP1 MAMLD1 SPINT2 ABHD14A-ACY1 UTP18 TOMM6 TJP3 MAPK6
NIBAN1 ZNF76 ZNF432 ZNF277 HIGD2B COX7B SPEM2 TLR5 CDKN2B MRPL37 ST7 NDUFA11 SNRNP40 TEPSIN FMO4 MEA1 SFTPA2 SNX14 CRK PSMB4 WIPI1 GAPVD1 BMAL1 RAB3IL1 UTP3
ABHD17B PLCD1 POU2F2 PIAS3 LYSMD1 HOXC10 HHEX KCTD5 DDX59 APC ZNF566 RHOBTB3 RRAGA ARHGAP30 FAM219A PTGR3 DIO1 STAT5A ATRIP SLC13A4 ADGB RBM48 TM9SF1 PDE4D PYHIN1
UTRN PTK2B MED26 TIMM10 SLC9B1 TTF2 ZFP30 KCNRG SLC31A1 RAB44 OSBP2 MIB2 RSPH6A IKZF3 ZC3H10 PLPPR2 FNDC3A ACAD11 ITPKB ZNF443 KIAA1586 GTPBP4 LYAR FAM32A IRF9
NCOA6 SVOP CD82 ZBTB1 DNAJC19 TNS1 JRK ZBTB41 LRRC20 MGA TSC22D1 STRADA CFAP126 PMVK PIP5K1A TM7SF2 ACAD10 PITPNM1 ZFP69B PSMD10 SIGLEC6 FDXR TMEM97 ZNF248 MINK1
PLA2G6 IFT80 AFF1 TMEM106C PELI1 GPX4 ALCAM LRRC57 KRT3 GTSE1 DCUN1D4 RAP2A FUCA1 IFRD2 PROKR1 DYNC2I2 SDR39U1 RMP64 FAM228B HAL EIF3F TMEM106A NGLY1 TAF1C HDAC6
HUWE1 SIAE ACP2 DAP XKR3 ABCB11 JPT1 MAPK7 ARHGAP22 TLCD1 NDUFS7 PRAM1 NUP58 MBTD1 TROAP USP12 B4GALT6 SPAG17 RSPH1 DRC3 CDK5 AMIGO2 IFTAP CAPS2 SPAG8
SARS1 NPR2 SPATA2 ARMC7 ZNF320 SLC9A1 TNIP3 TBC1D22B RPRD1B S100A11 EPB41L5 TWIST2 SPRYD4 CACUL1 WDR26 CHSY1 ZNF107 MOB3A ZNF211 CLN6 MAPK13 SGCA RB1CC1 EFR3B MERTK
CDC42SE2 QSOX1 PDCD2L PTH2 UBAP2L IQUB VWA5B2 IFIT1B MRPL47 MBD1 SPRR2F EIF2B4 TAC4 TIMMDC1 CANX GATC SP1 ZNF449 CLDND1 DYNLT4 PIPOX CACNA1D WDR25 TBPL1 COPS3
AGPAT5 ALPK1 CDK5R2 CST7 PITHD1 KANSL1 KAT6B HDAC4 ANKRD40 GIPC1 MFSD2A CD300A PLEKHO2 RGL3 MAN1A1 CDK12 ID2 TMTC3 ATP8A1 PEX1 PAN2 RPF2 RABGGTB SPATA24 VAV3
UFM1 ATPAF1 MARCKSL1 ARFGAP1 SLC38A5 STK36 MTHFD1L PIP4P1 PTX3 TP53I11 PLEKHH2 ZBTB38 TFDP1 DNAAF10 RASSF4 CCDC124 GYPA ASPSCR1 RAB4B VMAC BAD TRMT1 NUDT16 POU2F1 ERLIN2
COG8 RNF220 CRBN POLR1F CEMP1 CAB39L GSK3A RPS3 CALR RAPH1 CDCA3 DNAJB12 THAP1 MAPRE2 SIM1 ATL1 MCCC1 YY1 SPAST MAF ATAD3B TRIP13 SH2B3 PEX10 C3orf86P
ITPRIP BAG1 TRAJ7 XPOT TTC23 SIRAL1 STARD3 NDRG2 CWC27 SNRNP200 CCNC TMCO1 PLA2G1B ATP6V0B APOC2 TMEM203 POGLUT1 PPP1R35 NOB1 RANBP10 METAP1 NSA2 ALG6 ZNF675 PEX26
ZNF235 ECI1 PURA TRAPPC3 S100A2 ZNF324B KLHL2 FEM1C SF3A2 NUDT2 APOBEC3B GTPBP6 SF3B6 CD70 NDUFV3 RFX5 PIK3CA ARHGAP33 TSPAN15 FAM187A THAP7 GOLM2 AP2B1 MAP3K7 GLA
POLH LHFPL2 THRA ORC4 MCMBP DCP1A NHLRC4 HEPH FRRS1 ARV1 BCL2 NDUFAF8 AKTIP SPCS2 TERB2 ACVR1 FSTL1 FBXO46 NWD1 MRPS11 CCDC91 GNB4 MTG2 ZNF644 POP4
GRK4 RPS28 TARDBP NUP214 STPG1 OSBPL2 ZNF181 SMIM13 PAK4 DSN1 TANK IRAK4 GPATCH3 EBAG9 POC5 BROX CSRNP2 SOCS2 GSR EBF1 ANKRA2 M6PR CEBPE MAN2A2 FOXJ1
DERPC PIGN NGEF RUVBL1 GGA1 PSMD9 RELL1 MRPL24 FAM204A SLC2A3 ASB18 CAB39 TMF1 QTRT1 CGRRF1 TMEM170A DEF8 GPS2 ABHD8 RPL35A RNF185 TMEM135 TMEM260 SEPTIN7 PRDX1
HTT ARHGAP18 ZPBP PON3 ATP5F1C LIMS1 ILRUN ETV5 ZC3H7A SERPINB2 GPR84 LRP3 PIGL FREM3 LTAP1 PHLDB3 KHNYN PSMC1 TTBK1 CAP1 ATP2C1 ZNF766 RCCD1 SLC6A13 RLF
H4C1 FAM78A RFC3 DUSP2 ABCE1 MCTP2 TMEM69 MAPK8 TOR1AIP1 GIN1 KCTD16 OXNAD1 MSL1 TOPBP1 MYT1L TAF1 GGA3 RPL27A NRAS SPATC1 VPS37D TOR2A NELFA RANBP3 ANXA6
HSD17B14 PTPDC1 GDF9 ST8SIA1 SFPQ MRPL54 BCKDHB ZNF324 CCAR2 NOA1 ZNF574 CARNMT1 RPS7 UQCC5 TMEM70 RPL23A HEMGN RNASEH1 ZDHHC20 RABEP2 MRPL12 ATP13A4 SLC49A4 IPO4 FAM221A
FCRLB NOP58 GRB2 ZNF177 KPNA6 HNRNPH1 PIERCE2 UBXN4 C4orf33 CEP290 TRIP4 PPM1A SLC39A7 FAM24B RBM45 PPP1R42 ARL5A NDUFB5 USP41P ATP5PD ZNF781 TMEM101 MRNIP FMNL3 FPR2
LPIN3 ZFY NUFIP2 RAB40B TCF3 PSRC1 PGRMC2 MBOAT1 TMEM161A TBXA2R KBTBD7 NDRG4 TOM1 EYS ZNF346 RPL38 ZNF596 MIX23 ZNF8 SMARCA2 BCCIP HACE1 LIMK1 FANCA LGALS3
OXA1L SLC25A51 ORC3 NEK11 PLVAP GPRC5B GNAT1 C1orf105 EDDM3A ANKHD1 CPAP RBSN PNRC1 MIA3 GPATCH2 NDUFAF1 RPL18 STK17B CHMP4B SPATA4 CSE1L PPT1 ZNF510 CISD1 BBS12
MEAK7 CA2 DIDO1 CPEB3 ESCO2 ESF1 APBB3 NUB1 YIPF2 SLC60A2 GPX3 PRDX5 PTPRN GPALPP1 RUMY1 HSD17B6 ATP9B CD83 TOGARAM1 LMBRD2 TENT4B LYZ PDRG1 SNRPB HAMP
SHFL FAAP24 TBC1D23 SIN3A BRD10 NXT1 ATP11A PC RNASE6 SMCO4 DPP9 JMJD4 SLC27A5 ARHGEF19 TRAJ54 H2AC11 ZDHHC4 GRN SYS1 FYN CLK3 TBC1D31 SEC22B NDUFV1 OR2AT4
THAP6 SOX7 MGAT5 MVK SPG11 TENT2 CNEP1R1 TLE2 STX11 CITED4 ACTR1A HUS1B PIBF1 ZNF543 TBXAS1 ZNF862 CCNT1 IGFLR1 ASAH1 B3GAT3 IL1RN N4BP2 VIPR2 ATP13A1 ARGLU1
CLEC4E CLASP1 CCDC12 WDR47 QTMAN ANXA1 NECAP1 SSR3 TOMM40L CD46 UBFD1 EFNA3 TPST1 ZNF567 SUCLA2 CENPL PGPEP1 C1orf50 HROB CHPF2 GID4 RIOK3 TMEM183A PEX7 HMMR
TMEM167A GOSR2 HSPA4 QARS1 SNX19 HSPE1-MOB4 UBXN6 NEUROD4 LRRC46 ANTXRL GRPEL1 TEX9 TMEM120A DNAAF5 FGL1 APP COPS2 FIG4 PTK7 DPH7 NKAIN1 PDCL3 ANKRD7 MED9 ROCK2
EFCAB12 SANBR H2AC6 NCF4 GGT7 SNX4 NR1D2 DNAJC2 ZNF705A CALCOCO2 HIBADH NBPF3 UBE2D4 MED22 CMC1 COPE ANAPC13 PDIA6 LYPLAL1 CEP95 NES G2E3 TRMT10C WDR59 UBASH3B
KDM4D PIM3 FHL2 AARSD1 AKAP19 CTSB RTL10 DENND1C GAPT EHD1 FOSB MYH9 DNAJB8 POLR3K TMEM41A SLC26A11 ING2 CASTOR1 ZNF217 MRPL46 H2AC12 PRPSAP1 UNC45A TMBIM1 KXD1
COQ6 CEBPZOS CALCOCO1 MRPL21 RSL24D1 VPS72 RRBP1 TCN2 TERF2IP EEF1AKMT3 PPM1E TMEM9 HMGCR ZNF548 MVD ARL6 ATOH8 EPB42 RETSAT HSD17B12 SLC39A8 ZNF530 FGD2 RANBP1 HPCAL4
PPOX SEMA3B TMIGD3 RAB7A RGS5 TBC1D20 DENND4A LAMTOR5 CA1 SNRNP70 TSPAN17 DIMT1 WDR81 BRCA1 GPR137C SRRM1 SCAMP3 BST2 SPATA17 STRN3 SLC71A2 ERCC2 E2F3 PDP1 ACSM4
MEFV C6orf120 BORCS8 UXS1 DCDC2B FBXL19 AGFG1 SKIC2 RPIA DMRT3 NAT10 POU4F1 LLGL2 AP3D1 PDS5B NBAS CCDC137 TANC1 NFKB2 AURKAIP1 REEP1 ZNF221 CARD10 MVB12A ZNF691
YJU2B AMZ2 NPBWR2 PLEKHG2 CAPN5 PRRG2 PEX3 F12 CIRBP UBE2M B3GALNT2 KPNB1 RBM28 TAB1 MRPS33 KIF3A GTF2H5 MAP1S PRPF3 XPO5 COX14 NCOA7 POLR1D TCF19 YWHAE
BRMS1L TMEM158 SERINC3 COMMD7 CNOT7 CNP SAP18 RSAD1 CASC3 ABHD5 CEP131 SMIM10 SETDB1 PSMD12 IFNGR2 MBOAT4 SHISA7 NOC4L MAPKAPK3 STAT3 ERAP2 ST8SIA6 ZFAND5 DXO AKIRIN1
NCKIPSD EIF2AK3 PTCD2 MED24 C5AR1 ZNF688 ADAM15 MCTP1 ABRAXAS2 CYSLTR2 MAP2K3 ZNF189 RPL22L1 RTN4 BANF1 BPI SRRT TBC1D4 RRS1 ADAMTS6 VSIG8 HMGA2 ZYG11B ELMOD3 C19orf53
RALGAPA1 CCDC61 BSCL2 CEL YARS2 ZNF575 RPAP1 TSSK3 GLIPR1 ERCC1 BCDIN3D PPAT ACOT13 ESR2 PLEKHB1 CCNI POLN RMI1 MMP24OS MIPEP IQCB1 RGS9BP PPP1CB SLC25A33 CARS1
H2BC17 FBXO41 ALG8 MON1A MAPKAPK5 STARD5 ORC5 MYSM1 TMEM41B MYL12A ZHX3 TBP SASH3 CLCN5 BRAT1 IFT52 CBX7 RMND1 CDH16 CASS4 SARNP MTHFD2 ASF1A RHBDD1 FAM185A
HES2 YPEL5 GCSAM PPP4R3A TADA1 TCP1 HACL1 CNIH2 RUSF1 ARHGAP25 ZBTB35 MCF2L2 GTF2H3 MDP1 CXCL16 IFT38 KIF27 PRRT3 PYROXD2 TOR1AIP2 ZBTB33 UBE2G2 SPEF2 NDUFA10 ZNF212
VPS51 IL18R1 XKR7 EMC7 ADAT1 ANAPC7 PRPF40B PITPNA DYNC2H1 TINAGL1 MOB1A APEX1 PNKD MAP7D2 BCAS3 DCBLD2 CCNB1 ATXN1L ITGB5 ARSG DTD2 SCRT2 VIRMA OCIAD1 TNK2
DNAAF8 MISO1 CPSF6 IFITM10 LRRIQ3 ZNF321P SP2 KCNE5 FBXO48 CNIH3 TIMM8A CDH6 KDM6B PSMC3IP RHOT2 RPS16 XPO1 RHEBL1 NDUFA9 WIPF2 HADH SPTLC2 KIF18A C8G TIGAR
DCAF7 CXADR TMEM250 ZNRF2 RRP12 FKBP2 IL1R1 FBXW11 PSTK KIAA1328 IFT74 RBAK RPL32 NDFIP2 ARIH2OS CHURC1 AAMP KCTD6 PINX1 ACAD9 FBH1 TRAV13-2 NUP54 SWI5 ALG10B
TEX52 ZNF44 DBT PSMF1 ALDH5A1 AEBP2 FGFR1 CCPG1 MORN5 USP2 RAD54L2 NUDT19 MRPS27 SART1 FIS1 STEEP1 RSPH3 KLRG2 TRAJ50 MBD5 VAMP4 HIBCH GTF2A2 STX10 SHCBP1L
ZNF136 TIMM44 WDR1 PARN P4HA1 NOCT PDE4B RIBC2 INTS5 PITPNB DENND2B SF3A3 EME1 PROCA1 SRFBP1 RNFT2 GSK3B FGD6 LAMC1 TMEM205 POLR2K LARP4B SNF8 MEIS1 MKKS
PHF13 FAM3C MCM7 COPG1 ZC3H11A TRGJP2 STAP2 FGF1 EI24 VPS33A TUBGCP5 TEAD2 PRKRA RBM4B ANG SF3B2 HTR5A MTR ABCD4 AHCTF1 CCDC15 RAB1A ANGEL2 FLAD1 USP5
REEP4 CNBD2 MCM5 PPFIBP2 SLAMF8 MTURN EZH1 LACTB HAUS3 PDAP1 PTK6 RIN3 UPF1 PRKACB CTDSP1 GPBAR1 NDUFA5 KNTC1 NDUFB7 PTPN6 MRPS12 C1QA CSTF3 PKM MCC
CBR4 IL10RB XRCC6 ZNF268 NAA35 TSHR PRDM1 MCM3AP WDR73 ACCS CAPN14 WDR70 SACM1L WDR77 TLE3 GOLGA4 GCSH ZNF319 KLHL28 SLC16A5 NR0B2 SERINC5 IMPDH2 NDUFB6 TCFL5
FAM168A ADAM17 TCF12 EIF5 CALR3 TMEM44 RSPH4A ATG16L1 YBX1 BTG2 PAPSS1 RPL37 NKRF UTP23 EBNA1BP2 BCL2L1 FADS6 TRIOBP NUTM1 USP6NL CMC2 CAT DIAPH3 AREL1 DOHH
IFT27 ACSL6 ACSL5 RPP38 ZNF195 PHKG2 WDR90 GPATCH2L NUFIP1 EFCAB13 MCRS1 TAB3 CREB3L4 BICD2 PRMT9 SOAT1 TECR CD209 ETFA CENPA MAST1 GNG8 PACSIN3 NUP133 MSH5
COQ10B POLE FBXO22 TMEM18 CDR2L LPXN CTU1 SLC38A8 ETFBKMT SLFN11 SRP19 DNAAF1 TSPAN31 ACO2 RFFL NDE1 RAB24 RNGTT TTC39A MUC1 ANKMY1 BMP8A RECQL5 SGPP1 FPGT
ANKRD34A BRPF3 MESD PLCG1 BAX ZNF778 CIT SPATS2 WDR24 CDADC1 UPRT SECISBP2L TRMT6 XPO6 IFRD1 H2AC20 MCM4 ZBTB7A PRICKLE4 MALSU1 VRK1 GVQW3 RFX1 FAM199X DAXX
CD274 DALRD3 ATP2A2 CLDN20 WDR7 PRR5 CFAP97 GFRA3 BTN2A1 OSGIN1 PDP2 GPX1 F11R PLAUR RARG TREM1 CENPO SIL1 KDM5D FRMD8 HTRA4 SCAPER S100A5 SLC30A1 WAS
NUP107 SCRIB OTULINL ZNF26 TFG RRP1B SLC35E1 UBE2S ZSCAN20 TNIP2 GNPTAB MSH3 BMF DOCK7 PCIF1 SH3BP5L ATP7B PQBP1 SKIC8 AKR1D1 XRCC1 DNAJC25 TMEM184C FBXO16 SEZ6
RHOT1 PAFAH1B2 IDH1 TMEM59 PEF1 KAT2A ERAL1 ABHD17A GALNT4 SNAP29 SLC44A1 CLIC5 SETD3 ABCA1 CYP20A1 OTULIN PPP1R15A GGCX SCAI FARSB GPR35 COP1 GALNT1 DSE PXMP2
CDK13 PHF7 POM121C PRCP DCPH1 KIF2C FRS2 RPS26 ARHGAP1 ASB1 CLCN6 RPS19 TPK1 SLC9A8 GNL3 SUZ12 PIM2 FKBP14 LARP1B DELE1 RPL29 PPP2R5A IST1 KLK1 ZNF318
H2AC18 IL4I1 ARB2A MIB1 KRT36 STX18 CEP250 CYTH1 BLM TACC3 ZFR P2RY14 ZNF500 RPS8 RAB5IF SLC11A1 NCLN MICOS10-NBL1 DAPK3 DNAAF6 FMO5 ARHGEF2 DLEU1 COA5 SLC2A1
SIGLECL1 FTL PSMA2 MRPL10 MIGA1 CLIC1 LMNB1 MEF2B SERPINI1 CCL25 CILP NFKBIA ARRDC4 IDH3B TRAFD1 ITGB7 BORCS5 C14orf39 PM20D2 GCDH SPAG4 SUPV3L1 FTCDNL1 PTPRC NAGLU
HSPA6 SUPT5H NRDC MMAB DPH6 CGN CCT6B ARPC2 RFESD SPRR2A CDC37L1 NRIP2 FEM1A STK40 PARD6A IFI35 TRIM4 AMMECR1L HIVEP3 ERMP1 HOXA6 UQCRB NAXD KATNAL2 MRPL40
SRSF1 RPS27A CUEDC2 IFT54 CREBL2 NDUFAF5 ARIH1 RNPEPL1 COA4 TSPAN3 LRRC58 NANS GSAP FICD EPB41L3 BTBD10 UBL7 USP16 MTHFR LETMD1 PI4KA PPA1 MUS81 SNRPA PPM1B
DHDDS DCANP1 ERRFI1 DNAJB1 CDK11A SMU1 FOXN4 DPY30 SREBF1 PRR5-ARHGAP8 IMP3 HOMER1 ATG4A ZFYVE27 GOLGA2 ZNF132 MUL1 UBXN1 PPP1R12A CARD8 PLA2G4C HDAC7 KLHL6 STAG3 CEP70
SELPLG SBF1 E2F8 GNAS ABCC5 SASS6 PEX39 SPRING DDX46 LVRN UBE2D1 KLRK1 DRG2 PAX6 SELENOH PDZD8 ZDHHC12 SINHCAF NOL9 TBC1D13 SPI1 CCDC150 ZNF552 MRFAP1 ENPP3
ESPL1 REV3L PDGFRL ZNF684 ZBED6 SAP30BP STK38L SPCS3 ARID5A KIAA1143 ATP5F1D RIDA RAB10 NAGK FAM89A ELP6 SPOP ZNF317 RALGAPB YME1L1 LIPM HSPA14 HIF1A JMJD6 TMEM175
DISC1 TOLLIP MEN1 P2RY12 TEF TPST2 CSTF2T EID2B SMIM8 DRG1 H3-3A RAMP1 CLN8 PRIM2 ZNF286A NOP14 DHX9 COXFA4 FOXJ3 GABARAP COX18 LSM11 AK7 ANKRD22 INPP5K
UBE2C BBS7 MFSD11 LIPA LDLRAD4 NUSAP1 USPL1 CDK19 H2BC3 PRUNE1 SELENOP ST6GALNAC1 MTOR SPTB MGAT1 HSPA2 NINJ2 MTRR TNFSF15 CBY1 VPS25 MAP7 PGAM1 SDK2 MNAT1
WWP1 INTS14 CYB5D1 CLEC16A KIF7 PIGV IFT57 PDXP LCMT1 NOSIP HS6ST1 UBE2N ZNF438 BZW2 CCL4L1 AGPAT1 PLS1 BLVRB MTG1 TRIM47 EPC2 PKD1 ANXA4 KCNH4 H3C1
MRPL28 TGDS TAF6 WDFY3 TCP11L2 AQR ZNF367 SEPTIN1 TRIB1 STOML2 POLR2A RBM15 GDF5 POLE3 RPA3 CNOT1 DIXDC1 RAP2B FAM194C ARHGAP21 ANAPC15 LXN MXD3 ZBTB4 PDCD11
APMAP TLL2 ODF4 ZBTB3 S100A8 IFITM2 RALGPS1 RBM18 PHF14 CDKN2C DNAJC24 LACTB2 SPEF1 EPB41L4A MARCHF2 IQCE GBP4 C2orf15 PPM1H MOGS MORC3 ZNF670-ZNF695 PPP1R14A LAMTOR3 TAOK2
NCK1 SEL1L3 DNM2 FAM229B USP53 RADIL ZNF106 CMTR1 PIP4K2B KCNAB2 DIP2B INTS1 C19orf81 AASDHPPT BRD3OS SNAP47 RIOK2 BAP1 SRRM3 TTLL4 ZNF213 CIP2A SNRNP48 RMDN3 DSTYK
HEXA RHEX FRMD4B TRAM1 PRNP SENP3 ATF6 PHIP SEMA3G EMCN PPME1 PAIP2B FBL PKIA CDAN1 SEPTIN4 PLCL1 RPL23 CDC27 ACTL10 PAICS SMARCC2 SPRYD7 VMP1 CDC42
ELP2 FRA10AC1 GSTZ1 RBM47 CDK7 KCTD20 THADA ITGAL SKIL DKC1 SCNM1 ZNF790 CDR2 ACTR1B ROMO1 RTCA TAF12 TSC22D4 POLR3GL TCF4 FARP2 KRTCAP3 SLC44A2 SCFD2 PHYHD1
RSL1D1 TCTA ANKRD49 RASSF1 CLIP4 TMC6 ZNF396 DNAJA4 MAN2B2 PABIR3 LTB4R2 CHD2 PPP1CC TAB2 MSANTD4 STON2 NTAN1 CCAR1 RSRC2 MOCS3 WHR1 TUFM ZNF45 WDR38 HEATR5B
TRIM11 FLYWCH1 PPIB PHF6 ZNF335 UBA3 TAFA2 RDH10 ZNF627 ST3GAL6 MRTFA TNRC6C GSPT1 FAF2 POT1 SDCCAG8 ARID3B PNCK SPATA12 SNX15 MORN4 NR3C1 ZNF669 TAL1 POLR3H
TYW3 NIPSNAP3A POLL SUOX STARD4 HHATL DDX6 PIK3C3 WEE1 WBP2 BTD NEK9 KAT5 HSPE1 MCOLN1 ZFYVE28 DYRK1A INTS3 BTN2A2 CCNL2 ATG9A ADARB1 RSBN1 HYCC1 H2BC4
PSTPIP2 TIMM8B RHBG P2RY6 TUSC2 ATP2A3 PTRHD1 NT5C1A TNRC18 SPSB3 PRH1 SAP30L PREB YOD1 PRPSAP2 PRKD2 TFB2M STIM1 RDX PTPN1 MMUT HMGN3 SRF TOMM34 TENT5C
WDR87 NSUN2 LMO7DN NIPA2 ZNF155 ERGIC2 RAB3D ZNF658 UBE2T TMEM60 DDX27 ANKS3 SHOC2 SCN4B TEDC2 SPATA20 P4HTM BIRC3 CCNDBP1 LRP10 KDM2B MRPL11 DESI1 OXLD1 RPS13
PNPO KMT5C GCKR IL3RA RESF1 RBM6 SLC25A53 BDH2 ZNF888 WBP11 GLIPR1L2 C9orf85 DDA1 ABCA7 ZNF440 KIF3B PUF60 TYW1 SNX25 RIMS3 RPS5 CDC42SE1 PISD RPL17-C18orf32 ZMAT5
GLIPR1L1 MIDEAS TMEM115 APOBEC3C PURG VPS18 DHRS9 CSAD TIPE1 PANX2 INPP4B EMD MED4 ALG5 RAB42 NSMCE2 ANKUB1 IL40 ABL2 CHURC1-FNTB CHCHD4 CTCF OGT ZAR1L STK25
PGLYRP2 ENGASE OAZ1 IGLV6-57 TTF1 FBXW9 CCND2 ZNF25 PDLIM7 TAX1BP3 NLRP2 RNF13 RCC1 LIAT1 POLR3G VRTN MT2A PSMB6 VPS13C EXOC4 GANAB TLN2 IFT20 SUSD6 A4GALT
TMPO XIAP TTK COASY ZNF555 TBL1X MARCHF1 COMMD2 GHRL NASP KLF2 TMCO2 NQO2 MASTL SEC31A DHODH GPBP1 PLK1 VSIG10 GTPBP10 SRGAP2 MYOZ1 MAPT KRT77 CRY1
SLFN12 ANKFY1 RND3 ZNF559 KANK1 CD163L1 ZMYM2 STXBP3 STAG1 CHIT1 SNRNP25 SCAF11 RAB37 TFDP2 NUP93 EIF3B USF3 KLHDC10 MTFR1 PSMB3 PRKCH IFITM3 PPM1J PARD6B CNKSR3
TIMM22 DOCK4 STAU1 NARS1 ALDH18A1 SLC38A10 ABCC10 NCKAP5L UBTF EHBP1L1 TSTD1 BCL6 SYS1-DBNDD2 TRAPPC2B CCDC50 BLOC1S4 SLC45A4 SRD5A1 CENATAC TMEM62 ALG12 HDDC3 ZNF14 MTPN SYT7
CLDN2 SMIM14 ZNF845 MON2 FAM193B LNX2 MYLK4 ADAM8 HACD2 FZR1 NABP2 CD276 SPATS1 MYBPH CPLX2 MNT CITED2 ANXA2R PKIB OBSL1 ZNF589 SCGB3A2 DECR1 ZC3H3 STX3
TMEM140 SMG7 DENND2D C1RL SLC35E4 SNX22 UBAP1 H2AC4 KIAA1671 EBF4 CCNA2 SIDT2 TXNDC9 C11orf21 MCUR1 ST6GAL1 SRP68 RPL6 PSMB7 ZFYVE26 AMPD2 GPR156 SLC26A2 EAF1 EIF4H
PEX11G ZNF763 FCER1A RPS10 TBC1D10C RNF4 ADGRD1 COMTD1 KLHL20 MLLT3 DARS1 SELENOO XRCC2 CHERP PCDHB10 SLA MAGOHB ANKRD35 CIMAP2 ZZEF1 SOCS1 OR56B1 ITPR1 CARINH THAP2
ALK PARP2 MORN1 SLC4A2 ZNF516 TEX14 ENKUR ZNF687 SLX4IP CUL7 SELENOI ABCG1 AGO2 TRIM59 BFSP1 TOMM20 NAGPA ARL4A TNC MAK16 ELOVL5 PDCD5 NEDD4L VCPKMT RPS6
DRAM2 SIPA1L1 SEC22A TLCD4 SAMD14 TMEM154 RCBTB2 USO1 PINK1 MAP3K12 PTMS PPP1R16B MOCS2 HSPB6 UQCC2 ST6GALNAC6 DDX41 CIPC ARHGAP12 C11orf98 CREBZF ELOC MED18 FBXL5 TAP2
CFAP58 GAK LIX1L SYCN RBM4 TMEM127 RPE LSM8 CTNNBIP1 PPARD GRWD1 FN3KRP PPRC1 SAP130 PSAP DDX17 NICOL1 ZFP91-CNTF TMX1 TNFAIP1 ZNF490 LZTFL1 TMED5 RANBP9 ATG7
PAAT COMMD6 ATP6V1G2 UBR4 DUS3L GMPPB AHNAK PPP1R37 METTL9 ADAMTS17 RPLP1 GORASP2 ELMO2 CHCHD3 MBNL1 TMEM239 PHLPP1 JAG1 TMEM161B FCMR TFIP11 CHAMP1 TBC1D10B BANK1 DRAP1
MLC1 OLR1 ISM2 UCHL3 CASTOR3P LANCL1 AVPI1 ENPP4 XAB2 MELTF ZNF337 GCLC CFLAR PML TNNI3 SHOC1 NTSR2 CCT3 CCR4 WDR44 SS18L2 RND2 UBALD2 PTRH2 MLX
ANKRD28 PCSK1N ZNF224 WDR43 ZDHHC9 ADAR GPR65 C19orf38 HAUS5 TTC14 KSR1 H1-3 AMBRA1 RELA GNL2 METTL27 CDKN3 GSS VCL RHCE NBR1 SPTA1 PDZD9 PRR29 NDST2
SMAP1 SOAT2 VARS2 ATG2A RPL27 PUS7 PSMD3 SLC24A1 RIPOR3 SPG21 ZNF791 SLC67A1 CCNYL1 TTLL6 VGF G6PC3 PLCXD2 TMEM150A AP1M1 ZNF528 TSPAN10 STAM SRSF2 DUSP21 KIAA0586
RNASE4 ZNF547 DNAAF19 KNSTRN ZNF382 MTMR14 TESK2 LRIG2 CCDC116 SEC16A MYDGF DNAJC16 OR52N5 RPS2 TAOK3 CARS2 GON4L HMG20B RBAK-RBAKDN HNRNPA2B1 RAC3 LGALS2 CCDC87 MAP1LC3B2 KHSRP
ELMO1 TK2 PIR ZNF564 TMPPE SESN3 SHKBP1 PI4K2A STOML1 FANCM RAD51C RPS12 RNF19B SBNO1 LSM14B VPS8 NBEAL2 C3AR1 FLOT1 SLC35F2 RSBN1L CPOX ABHD14A PNPLA7 CUEDC1
THEM5 DGAT2 PPP1R7 FOXA3 HDHD2 DRC11L TYW1B PTK2 TBX20 LENG8 SLC39A3 RBM27 TRUB1 MLLT1 POM121 TMEM218 TYK2 OSBPL9 PHF20L1
